GO0008201 heparin binding
Mus musculus, miEAA, miRWalk GO mature

microRNAs (39):
- mmu-let-7b-5p
- mmu-miR-106b-5p
- mmu-miR-122-5p
- mmu-miR-124-3p
- mmu-miR-135a-5p
- mmu-miR-136-5p
- mmu-miR-143-3p
- mmu-miR-149-5p
- mmu-miR-150-5p
- mmu-miR-155-5p
- mmu-miR-15a-5p
- mmu-miR-16-5p
- mmu-miR-17-5p
- mmu-miR-181a-5p
- mmu-miR-190a-5p
- mmu-miR-19b-3p
- mmu-miR-200a-3p
- mmu-miR-206-3p
- mmu-miR-20a-5p
- mmu-miR-20b-5p
- mmu-miR-223-3p
- mmu-miR-24-3p
- mmu-miR-27a-3p
- mmu-miR-297a-5p
- mmu-miR-29b-3p
- mmu-miR-301b-3p
- mmu-miR-30e-5p
- mmu-miR-31-5p
- mmu-miR-324-3p
- mmu-miR-340-5p
- mmu-miR-34b-5p
- mmu-miR-362-5p
- mmu-miR-425-5p
- mmu-miR-467b-5p
- mmu-miR-541-5p
- mmu-miR-758-3p
- mmu-miR-7b-5p
- mmu-miR-9-5p
- mmu-miR-93-5p
